Organism: Homo sapiens
Source: DGIdb

Targets (32):
- OPRM1 (opioid receptor mu 1): agonist; ChEMBL, GuideToPharmacology, TEND, TdgClinicalTrial
- CYP2A7P1 (cytochrome P450 family 2 subfamily A member 7 pseudogene 1): PharmGKB
- CYP3A4 (cytochrome P450 family 3 subfamily A member 4): NCI
- NR1I3 (nuclear receptor subfamily 1 group I member 3): PharmGKB
- NPY5R (neuropeptide Y receptor Y5): PharmGKB
- H2AX (H2A.X variant histone): PharmGKB
- NR1I2 (nuclear receptor subfamily 1 group I member 2): PharmGKB
- OPRK1 (opioid receptor kappa 1): agonist; GuideToPharmacology
- BDNF (brain derived neurotrophic factor): NCI
- UGT2B7 (UDP glucuronosyltransferase family 2 member B7): PharmGKB
- ALDH5A1 (aldehyde dehydrogenase 5 family member A1): PharmGKB
- NPY1R (neuropeptide Y receptor Y1): PharmGKB
- LEP (leptin): NCI
- TXNRD2 (thioredoxin reductase 2): PharmGKB
- OPRD1 (opioid receptor delta 1): agonist; GuideToPharmacology
- POR (cytochrome p450 oxidoreductase): PharmGKB
- NTRK2 (neurotrophic receptor tyrosine kinase 2): PharmGKB
- KCNH2 (potassium voltage-gated channel subfamily H member 2): PharmGKB
- CRY1 (cryptochrome circadian regulator 1): PharmGKB
- CYP2B6 (cytochrome P450 family 2 subfamily B member 6): DTC
- NECTIN4 (nectin cell adhesion molecule 4): PharmGKB
- ABCB1 (ATP binding cassette subfamily B member 1): NCI, PharmGKB
- SLC6A4 (solute carrier family 6 member 4): PharmGKB
- CDH2 (cadherin 2): PharmGKB
- MYOCD (myocardin): PharmGKB
- TH (tyrosine hydroxylase): NCI
- CRHBP (corticotropin releasing hormone binding protein): PharmGKB
- CCL11 (C-C motif chemokine ligand 11): PharmGKB
- ACHE (acetylcholinesterase (Yt blood group)): NCI
- BDNF-AS (BDNF antisense RNA): PharmGKB
- NR3C1 (nuclear receptor subfamily 3 group C member 1): PharmGKB
- KCNJ6 (potassium inwardly rectifying channel subfamily J member 6): PharmGKB

Compound: METHADONE HYDROCHLORIDE
